ubiquitin-like modifier activating enzyme activity
Bos taurus, Gene Ontology annotations

Catalysis of the activation of small proteins, such as ubiquitin or ubiquitin-like proteins, through the formation of an ATP-dependent high-energy thiolester bond.

Identifier: GO:0008641
Parent terms: is a ligase activity, forming carbon-sulfur bonds; is a catalytic activity, acting on a protein; is a ATP-dependent activity
Child terms with annotated genes: ubiquitin activating enzyme activity (2); Atg12 activating enzyme activity (1); Atg8 activating enzyme activity (1); FAT10 activating enzyme activity (1); NEDD8 activating enzyme activity (2); ISG15 activating enzyme activity (1); SUMO activating enzyme activity (2); URM1 activating enzyme activity (1); UFM1 activating enzyme activity (1)
Aspect: molecular function
Evidence codes: IEA electronic annotation

Genes annotated directly: enables, IEA (11):
- A0ABI0NSW7
- ATG7 (autophagy related 7)
- MOCS3 (molybdenum cofactor synthesis 3)
- NAE1 (NEDD8 activating enzyme E1 subunit 1)
- SAE1 (SUMO1 activating enzyme subunit 1)
- UBA1 (ubiquitin like modifier activating enzyme 1)
- UBA2 (ubiquitin like modifier activating enzyme 2)
- UBA3 (ubiquitin like modifier activating enzyme 3)
- UBA5 (ubiquitin like modifier activating enzyme 5)
- UBA6 (ubiquitin like modifier activating enzyme 6)
- UBA7 (ubiquitin like modifier activating enzyme 7)
